Organism: Homo sapiens
Source: miEAA, miRPathDB GO Biological process mature

microRNAs (31):
- hsa-miR-1-3p
- hsa-miR-106b-5p
- hsa-miR-124-3p
- hsa-miR-126-3p
- hsa-miR-1296-5p
- hsa-miR-146a-5p
- hsa-miR-148a-3p
- hsa-miR-152-3p
- hsa-miR-155-5p
- hsa-miR-15a-5p
- hsa-miR-15b-5p
- hsa-miR-16-5p
- hsa-miR-195-5p
- hsa-miR-19a-3p
- hsa-miR-214-3p
- hsa-miR-29b-3p
- hsa-miR-30a-5p
- hsa-miR-30b-5p
- hsa-miR-30c-5p
- hsa-miR-324-3p
- hsa-miR-34a-5p
- hsa-miR-378a-3p
- hsa-miR-4418
- hsa-miR-451a
- hsa-miR-4685-5p
- hsa-miR-509-3-5p
- hsa-miR-509-5p
- hsa-miR-6837-5p
- hsa-miR-744-5p
- hsa-miR-9-5p
- hsa-miR-93-5p

microRNA set: vesicle-mediated transport
